# Corneal dystrophy lattice type 2

Organism: Homo sapiens
Source: Enrichr library Rare Diseases AutoRIF Gene Lists
Set type: genes associated with a disease
Resource: https://amp.pharm.mssm.edu/geneshot/

Genes (38):
CLU, TRPM2, FURIN, ACD, KIT, TBCD, MOK, COL18A1, CHST6, NEB, FBN2, POLE, COL2A1, MKI67, GFAP, FZD4, KRT3, TACSTD2, TGFB1, MATN4, MATN2, TTF1, RHO, CTNS, GLA,
TGFBI, COL8A2, TYR, SGCD, HTRA1, FAP, LCAT, GSN, CDA, IL9, ABCC6, FBN1, KRT12
